# G2m_s npcs, Brain

Organism: Homo sapiens
Source: singleCellBase
Tissue: Brain

Markers, PMID 31619793 (38):
TUBB4B, CC2, AURKA, KNSTRN, PIMREG, CDC, RB1CC1, UBE2C, SGO2, PRC1, AURKB, PSRC1, CCNB1, GTSE1, PTTG1, TPX2, BIRC5, PLK1, SMC4, HMGB2, CKAP2, UBE2S, PBK, CCNB2, H2AX,
CDKN3, NUSAP1, ARL6IP1, CENPF, CKS2, MKI67, ASPM, NUF2, NEK2, MAD2L1, CENPE, TOP2A, CDC20

Papers: Organoid single-cell genomic atlas uncovers human-specific features of brain development
